# cellular response to glucose starvation (GO:0042149)

Organism: Rattus norvegicus
Source: miEAA, GO Annotations indirect mature

microRNAs (17):
rno-miR-1-3p, rno-miR-132-3p, rno-miR-138-5p, rno-miR-140-5p, rno-miR-15b-5p, rno-miR-16-5p, rno-miR-181a-5p, rno-miR-200a-3p, rno-miR-212-3p, rno-miR-30a-5p, rno-miR-30b-5p, rno-miR-30c-5p, rno-miR-34a-5p, rno-miR-378a-3p, rno-miR-378a-5p, rno-miR-93-5p, rno-miR-9a-5p
